Dystonia-parkinsonism-hypermanganesemia syndrome ORPHA:521406
Homo sapiens, Enrichr library Orphanet Augmented 2021

Set type: genes associated with a disease
Resource: http://www.orphadata.org/

Genes (101):
NDFIP2 FKBP10 UGDH DHCR24 RBFOX2 KIRREL1 ERRFI1 GCSH RAB23 PYCR1 SLC39A14 PPIC RCN1 POFUT1 TARS1 KDELR3 CASKIN2 AK4 GNPNAT1 MLEC MMP15 LGR4 HSPD1 MYO1B CHPF
SPRY4 PAICS TEAD3 PACSIN3 KIF7 SERPINH1 VDAC1 DDAH1 HDLBP ICMT LRP6 MORF4L2 RTKN CALU ADGRA3 SIX5 FZD7 HSP90B1 IARS1 SYDE1 LRIG3 POGLUT2 AMOTL2 PSAT1 SLC16A1
PTPN21 LAMB1 TLCD3A PRDX4 YAP1 TEAD1 TEAD4 ZNRF3 ZDHHC9 KCTD3 ALDH1B1 SNX7 EI24 CDR2L ALDH18A1 GNG12 SPR AJUBA EARS2 UCK2 CD276 PDIA6 CANX B4GALT2 GPR176
LMAN1 FERMT2 LAMC1 CCT3 LRP5 PLS3 HSPA9 HYOU1 STC2 RHBDF1 STT3A IPO5 KDELR2 NR2F6 CCN1 AHCY AARS1 PDIA4 GOT2 FAT1 CLDN12 SCD BCAR1 STEAP1 CNOT12
RAI14
